Organism: Homo sapiens
Source: Enrichr library PFOCR Pathways 2023
Set type: genes read from a pathway figure of a published paper
Resource: https://pfocr.wikipathways.org/

Genes (24):
FGFR1, FGFR2, RB1, ERBB2, CDKN2A, TSC1, CDK6, KRAS, FBXW7, CTNNB1, TSC2, MET, CCND1, BRAF, APC, ATM, SMAD4, TP53, CCNE1, NF1, EGFR, MYC, CDK4, PTEN

Gene list: PMC5472377 F6
Study: PMC5472377
